Transcription factor: ZNF785 (zinc finger protein 785)
Species: Homo sapiens
Database: ChEA3 tissue library, fibroblast
Content: genes co-expressed with the factor in samples of this tissue

Co-expressed genes (300):
TSLIG3C, CA5A, FAM221A, IKZF3, C2orf81, HAMP, RP11-307A17.2, RPS6KA5, SPN, NOS1, MEFV, AC156455.2, CATSPERG, TMEM266, ABHD1, ZNF793, CFAP97D1, PSPN, AC110926.4, CLEC7A, ZNF169, MORN3, VSIG1, CEACAM22P, TCF23,
FRRS1L, ATP1A4, YWHAQP5, ASB18, PRRG4, PTCHD1, SYTL1, ZFP14, SLC26A8, ZNF383, BDH1, METTL2B, KLRD1, PKD1L2, KIR3DX1, RPS6P20, ZNF713, AC016712.1, CCL22, SULT2A1, FAM227A, STMND1, CFAP92, CMB9-22P13.1, STAP2,
RNF125, LINC02210, PRAM1, DNAAF1, ABCC6, OPRD1, TMEM145, MPV17L, BORCS8, TNFSF14, RP11-624J6.2, CCDC30, TMEM78, RILPL1, CYP1A2, MYLK3, DCDC1, MYCBPAP, CIITA, TMEM105, KCNK3, C5AR1, TERB1, CCDC122, IYD,
CTCFL, RP11-124D2.7, FCRL2, PCDHA4, CAPS, CFAP107, PRR19, RP11-809N15.3, ONECUT3, SCAND2P, TRPM8, SLC27A5, CDH17, PTGES3L, PDCD6IPP2, RPS6KL1, VAV1, FBXL18, ELOCP33, TNFRSF9, C2orf92, RDH13, BCL2L15, ACOT11, C4BPB,
SLFN12L, NIBAN3, LRTOMT, ZNF674, SLC52A1, HINFP, ZNF506, ZNF556, NPFFR1, PDE6A, RP11-480I12.9, CYP3A43, CTD-2521M24.4, RP11-551L14.4, CTB-134H23.3, SLC36A3, ATP1B4, SPATA6L, TBC1D27P, SLC13A5, RASSF6, WDR97, FCAR, MDS2, MYO1F,
AC063976.7, RP11-169L17.3, SCIMP, ZBTB8B, HSPE1P10, ZNF843, EYS, PIGR, CR1, NLRP12, CTC-281F24.3, TLCD3B, GNRHR2, CD300LG, SACK1F, CYP4B1, PPP5D1P, SERPINA10, SEC14L4, LRRC57, AC074019.2, GABPB2, MCF2L2, GPR82, NWD1,
TTC22, MRPS17P1, ANKLE1, ZNF716, LA16C-431H6.6, CLNK, CREG2, RP1L1, RP11-153M7.3, NYAP2, RP5-1000K24.2, CABP4, NOS2P3, AGXT, SLC14A2, GGT6, TRIM73, GYG2P1, CCDC27, ZNF396, LINC03042, XPNPEP3, AL353898.1, CCDC88B, TOGARAM2,
BCAS4, ACTR3C, NCMAP, MAB21L3, SPACA6, CFAP221, RP11-339B9.1, LRRD1, ZC3H12D, SLC19A3, COL28A1, ITK, SIDT1, WNT9B, FRMPD3, ZNF665, ASPA, TMEM191C, CA6, CPAMD8, RNFT2, STRC, POLR2J3, TTYH1, INPP5B,
DIRAS2, LY9, ARL11, LRMDA, CYP4F8, CARD14, HSD17B13, MANSC1, LAIR1, RP11-566K19.12, KRT42P, CRX, TAS2R4, TMPRSS4, RCSD1, ODAPH, OLA1P3, RP11-586D19.1, DOC2A, RP11-15G8.1, F2RL3, RP11-77H9.1, DUSP28, AGBL4, BICDL1,
KCNB1, KCNA7, FAM153B, ABCA13, KLK10, NR1I3, CD84, LAT, AL354828.2, RP11-347C12.3, HTN1, OPA3, RP4-701O16.5, KCNG4, RASGRP3, PTPN7, GATAD1, GPR157, MTCO1P25, WHAMMP3, AS3MT, C1orf167, PRR27, SH2D3A, PYGM,
SLC25A34, TMPRSS11BNL, SRARP, RP11-346I3.2, CD22, ACAP1, RP11-583F2.1, TVP23C, REXO1L1P, LRRC36, C5AR2, C3orf62, FCN1, ZKSCAN3, ZNF766, ANKRD45, HELB, PLIN5, CNBD2, PCDHGA6, VENTXP4, ATP10B, PLEKHD1, ORAI2, CCDC198,
HCAR1, IGSF6, FBXW12, RP11-231P20.2, PINLYP, HAP1, KCTD19, TCAF2, PDE4C, SLC11A1, ZNF345, NMNAT1, ZNF382, DMAC2L, CTD-2554C21.2, POU2AF1, FAAP24, CCDC125, GP2, RP11-44D5.1, CFAP69, SEC14L6, NEIL1, DUOX1, CNKSR3
